Organism: Arabidopsis thaliana
Source: Gene Ontology annotations
Aspect: biological process
Evidence codes: IDA direct assay

Genes annotated directly (1):
- AT1G73600 (S-adenosyl-L-methionine-dependent methyltransferases superfamily protein): acts upstream of or within, IDA PMID:29777000

Further genes annotated to more specific terms (11):
AAPT1, AAPT2, AT1G74320, AT4G09760, CK1, emb1187, PECT1, PSD1, PSD2, PSD3, PSS1

GO term: phosphatidylethanolamine metabolic process
The chemical reactions and pathways involving phosphatidylethanolamine, any of a class of glycerophospholipids in which a phosphatidyl group is esterified to the hydroxyl group of ethanolamine. It is a major structural phospholipid in mammalian systems. It tends to be more abundant than phosphatidylcholine in the internal membranes of the cell and is an abundant component of prokaryotic membranes.
Identifier: GO:0046337
Synonyms: phosphatidylethanolamine metabolism
Parent terms: is a glycerophospholipid metabolic process
Child terms with annotated genes: phosphatidylethanolamine biosynthetic process (11)
